Organism: Canis lupus familiaris
Source: Gene Ontology annotations
Aspect: biological process
Evidence codes: IEA electronic annotation

Genes annotated directly (2):
- DOCK5 (dedicator of cytokinesis 5): involved in, IEA
- DOCK4 (dedicator of cytokinesis 4): involved in, IEA

GO term: negative regulation of vascular associated smooth muscle contraction
Any process that stops, prevents or reduces the frequency, rate or extent of vascular smooth muscle contraction.
Identifier: GO:1904694
Synonyms: down regulation of vascular smooth muscle contraction; down-regulation of vascular smooth muscle contraction; downregulation of vascular smooth muscle contraction; negative regulation of vascular smooth muscle contraction
Parent terms: is a regulation of vascular associated smooth muscle contraction; is a negative regulation of vasoconstriction; is a negative regulation of smooth muscle contraction
Regulates: negatively regulates vascular associated smooth muscle contraction
